PMC9338297-41467 2022 32171 MOESM12 ESM.xlsx-FGR Significant means-Unnamed 5 FGR
Homo sapiens, Enrichr library Rummagene kinases

Study: PMC9338297
Set type: gene sets mined from supplementary tables of open-access papers
Resource: https://rummagene.com/

Genes (356):
PGF AXL PYY3 SELP NGFR TNFSF10 EPHA2 SCTR TTR CD6 IL6 CCR10 LCK CCL3L3 SEMA3A GPR19 IL13RA2 CCR8 COL5A1 NOTCH1 EPHA8 CD36 NPR3 CSF3R IL2
NTRK1 TNC CCR1 COL4A1 PODXL MRC1 PTGIR COL1A1 ICAM4 CXCR4 GHR COL4A3 CSPG4 NPPC COL1A2 WNT5A CMKLR2 TNFRSF1A SORT1 COL8A2 VTN PDGFB CD40 FZD6 MMP2
NOTCH2 NTF4 CSF2 TBXA2R TNFRSF10A ICAM2 FZD5 EPHA5 VWF SELPLG GPR35 CTLA4 CCL2 CD22 SSTR1 C3 ADORA2B PF4 TNFRSF18 LTBR LGR6 IL1B MERTK VIPR1 PECAM1
CRLF2 IL4 COL5A3 CCL3 NOTCH3 PDGFD STAR COL26A1 VEGFC COL12A1 LAMC1 NCAM1 CCR2 TGFBR3 TNFSF13 TNFRSF11B FZD4 IL18 DLL1 CCL13 QRFPR COL6A5 PROKR2 NPR2 PDGFRA
CLCF1 CD27 IL1RN COL4A4 GRN EDA2R COL9A2 IL36B FLT3 LAIR2 SIGLEC1 IL19 MS4A4A COL4A5 ADCYAP1R1 IL25 RIPK1 CXCR6 TEK COL11A2 MRGPRX3 COL20A1 COL8A1 TNF MADCAM1
F11R COL24A1 COL3A1 F2 FLT4 BMPR1A TNFRSF1B ERBB4 IL33 COL14A1 LAIR1 PTGER3 CSF1R CCR5 COL11A1 IL10 IL36G TNFRSF25 PLXNB3 NTRK2 JAM3 FGFR1 CCR3 COL2A1 SELE
EPHA7 COL27A1 FGFR3 VEGFB COL4A6 PTPRS FGFR4 IGF2R DPP4 CD47 MPL PTN EPHA1 TGFB2 COL13A1 CD209 EPHA3 CXCR3 CD38 OSM MDK ACKR2 ERBB3 C5AR2 EDNRA
ACKR4 FN1 FZD10 NPR1 FAS IGF2 FGFR2 OMD CXCR5 SEMA3F F10 ADORA3 COL16A1 VIP IL17A INHBB FZD1 PYY SPP1 PROKR1 LGR4 TNFRSF4 DSG2 IL38 KIT
C5AR1 FZD2 CD200R1L FGF5 IL36A FZD7 NAMPT FGF2 CCR6 VCAM1 FGF19 CD74 COL6A6 CD72 TNFRSF9 IL17F TNFRSF11A RXFP1 EPHA4 TYRO3 MRGPRX2 PRLR ULBP2 FGF7 SEMA3C
ACKR3 RETN GLG1 IDE PLXNB2 CD86 TNFRSF13C FBN1 NPY1R EGFR CD28 SIGLEC24P IGF1 CCR4 TGFB1 COL7A1 CD34 PPBP IL24 TNFRSF10C SIGLEC16 CD200R1 IL15RA IL1A C3AR1
CCL5 PDGFRB MS4A4E EFNA5 COL6A2 SIGLECL1 GRPR SIGLEC10 TSLP NTRK3 FPR1 EPHB1 CDH1 XCR1 IL15 COL6A3 TNFRSF10B HAVCR2 MC4R APLNR BDKRB1 CX3CR1 ADORA2A LTA EPHB2
FZD3 PF4V1 CRTAM FGF10 PLXND1 FASLG HRH1 COL4A2 ALB PLXNB1 TNFRSF8 THBS1 HGF MET TNFRSF14 IL36RN INHBA AVP EPHB6 ULBP3 CD44 CCRL2 BDNF FZD9 COPA
EPHB4 CR2 CCR9 PTH1R CXCR2 FGF3 ADORA1 CCL11 IL11 CD46 TNFRSF12A CD80 SIGLEC11 CCL8 RXFP2 TNFRSF13B EFNA2 COL5A2 LIF EPHB3 CXCR1 COL6A1 MST1R CCR7 CCL18
IL7 GALR2 FZD8 ICAM1 LGR5 COL9A1 ROR2 SEMA7A COL22A1 ULBP1 TNFRSF10D NRG1 MC1R WNT1 LAMA3 VEGFA ITGAL COL9A3 GUCY2C CCL3L1 NTF3 IL13 COL28A1 TGFB3 COL19A1
COL17A1 NGF CMKLR1 ICOSLG COL15A1 COL18A1
